Gene list: ZNF670 human tf ARCHS4 coexpression
Species: Homo sapiens
Database: Enrichr library ARCHS4 TFs Coexp
Set type: genes whose expression correlates most with the named gene across public RNA-seq samples
Resource: http://amp.pharm.mssm.edu/archs4

Genes (299):
ABCF2, AC008694.2, AC068533.7, AC083899.3, ACAT2, ACSM6, ACTR6, ADH5, AIMP2, ANAPC10, ANP32E, APEX1, ARPP21, ASF1A, ATCAY, ATP5PB, ATXN7L1, AUNIP, BAG4, BAG5, BCAT1, BCCIP, BEND3P1, BNIP3P13, BNIP3P17,
BNIP3P18, BNIP3P42, BRIX1, BTF3L4, BUB3, BZW1, C1QBPP2, C2CD5, CALM2, CAPZA2, CASP3, CCDC144NL, CCNB1, CCT2, CCT6A, CCT8, CDC123, CENPU, CENPVL1, CHEK1, CHEK2, CLNS1A, CNBP, CNMD, CNOT7,
CNOT9, CNTNAP3, CRIPTO, CRIPTO3, CSE1L, CTD-2021A8.2, CTD-2200P10.1, CXADR, DCAF13, DCP2, DCTN6, DEPDC1B, DHX8, DNAJA1, DNAJA2, DNM1L, DNTTIP2, DYNC1LI1, EEF1E1, EFCAB7, EIF2S1, EIF3I, EIF4E, EIF4EP2, ELOA3BP,
ERCC6L, ESCO1, EXD2, EXOSC3, EXOSC5, EXOSC8, EXOSC9, FAM117B, FAM201B, FAM8A1, FANCL, FARSB, FKBP3, FLRT3, FLVCR1, FNBP1L, FSD1, FTSJ1, FUNDC1, G3BP1, GDAP1, GEN1, GLRX3, GMNN, GMPS,
GSTA4, GTF2A2, GTPBP4, H2AZ1, HARS2, HAT1, HAUS1, HDAC1P2, HDAC2, HIBCH, HNRNPC, HNRNPDL, HSPD1, HSPE1-MOB4, IDH1, ILF2, IWS1, KATNAL2, KLHL7, KPNA2, KRT17P5, KRT17P7, KRT9, L1TD1, LDHB,
LIN7C, LINC00680, LSM12, LYPLA1, MAD2L1, MAPK1IP1L, METTL14, METTL25, MIPEPP3, MLLT11, MMADHC, MORF4L1, MRPL3, MRPL37P1, MRPL39, MRPL42, MRPL47, MRS2, MSH2, MTND3P22, MTX2, NAA50, NAE1, NANOG, NDUFA5,
NFATC2, NFYA, NMBR, NOL10, NOP58, NPM1, NPM1P45, NR6A1, NUDT15, NUDT21, NUFIP1, NUP54, ORC5, PAICS, PAIP2, PAK1IP1, PARP2, PARPBP, PDCL3, PFDN4, PHAX, PIGW, PLAA, PLEKHA3P1, PLK4,
PLRG1, POLR3G, PPA1, PPA2, PPAT, PPIL1, PRDX3, PRIM2, PSAT1, PSMA2, PSMA3, PSMB5, PSMC2, PSMD12, PSMD14, PTBP2, PTGES3, RAD51B, RAD54B, RAN, RARS2, RBBP4, RBM17P3, RCHY1, RCN2,
RNASEH1P1, RNF2, RO60, RP1-7G5.5, RP11-1166P10.6, RP11-138C24.2, RP11-141O19.1, RP11-19N8.2, RP11-236F9.2, RP11-240B13.2, RP11-280O24.3, RP11-307P22.1, RP11-381E24.4, RP11-43D4.2, RP11-454P7.3, RP11-456J20.1, RP11-466F5.3, RP11-467J12.2, RP11-586K12.13, RP11-746M1.2, RP11-778J16.2, RP11-995C19.2, RP4-800M22.1, RPGR, RPL12P24,
RPL12P32, RPS20P2, RRP15, SAAL1, SALL4, SC5D, SET, SINHCAF, SKA2, SKA3, SKP1, SLC37A3, SLC39A10, SLCO3A1, SMARCA5, SMC3, SMN2, SNAPC2, SNRPE, SNRPN, SNX4, SPAG9, SRP9, SRSF3, SRSF7,
SRSF9P1, SSB, SSBP1, STK32C, STMN1, SUGT1, SUMO1, SUMO2, SUPT16H, TAF9, TBPL1, TCP1, TERF1, TERF1P3, TET1, THSD7A, TIMM8A, TLL2, TMEM74, TMX1, TOMM5, TSG101, UBA6, UBE2G1, UBE2N,
UBE2V2, UNC79, USP44, UTP15, VBP1, VDAC2, VSIG10, WDR45BP1, XRCC5, YBX1P4, YWHAQ, ZFP42, ZKSCAN7, ZNF138, ZNF195, ZNF253, ZNF254, ZNF484, ZNF519, ZNF714, ZNF732, ZNF738, ZNF93, ZWILCH
